Virus-Host PPI P-HIPSTer 2020
Organism: Homo sapiens
Source: Enrichr
Each entry lists human proteins that interact, or are predicted to interact, with a virus or viral protein.

## Human adenovirus D10 pV (gene: L2)
Genes: YWHAG, YWHAE, YWHAB, YWHAQ, SFN, YWHAZ, YWHAH

## Human adenovirus D10 100kDa protein (gene: L4)
Genes: YWHAG, YWHAE, YWHAB, YWHAQ, SFN, YWHAZ, YWHAH

## Human adenovirus D10 pVII (gene: L2)
Genes: YWHAG, YWHAE, YWHAB, YWHAQ, SFN, YWHAZ, YWHAH

## Human adenovirus D10 hexon (gene: L3)
Genes: RB1, RBL1, RBL2, ROCK1, FGG

## Human adenovirus D37 31.6 kDa (gene: E3)
Genes: YWHAG, YWHAE, YWHAB, YWHAQ, SFN, YWHAZ, YWHAH

## Human adenovirus D37 pV (gene: L2)
Genes: YWHAG, YWHAE, YWHAB, YWHAQ, SFN, YWHAZ, YWHAH

## Human adenovirus D37 pVII (gene: L2)
Genes: YWHAG, YWHAE, YWHAB, YWHAQ, SFN, YWHAZ, YWHAH

## Human adenovirus D37 hexon (gene: L3)
Genes: RB1, RBL1, RBL2, ROCK1, FGG

## Human adenovirus D37 100 kDa (gene: L4)
Genes: YWHAG, YWHAE, YWHAB, YWHAQ, SFN, YWHAZ, YWHAH

## Human adenovirus D8 pVII (gene: L2)
Genes: YWHAG, YWHAE, YWHAB, YWHAQ, SFN, YWHAZ, YWHAH

## Human adenovirus D8 pV (gene: L2)
Genes: YWHAG, YWHAE, YWHAB, YWHAQ, SFN, YWHAZ, YWHAH

## Human adenovirus D8 100kDa protein (gene: L4)
Genes: YWHAG, YWHAE, YWHAB, YWHAQ, SFN, YWHAZ, YWHAH

## Human adenovirus D8 polymerase (gene: E2B)
Genes: RB1, YWHAE, SUMO2, YWHAZ, TP53

## Human adenovirus E4 protein V, minor core protein
Genes: YWHAG, YWHAE, YWHAB, YWHAQ, SFN, YWHAZ, YWHAH

## Human adenovirus E4 EIB/large T-antigen
Genes: YWHAG, YWHAE, YWHAB, YWHAQ, SFN, YWHAZ, YWHAH

## Human adenovirus E4 E2A 100 KDa protein
Genes: YWHAG, YWHAE, YWHAB, YWHAQ, SFN, YWHAZ, YWHAH

## Human alphaherpesvirus 1 capsid triplex subunit 1 (gene: UL38)
Genes: YWHAG, YWHAE, YWHAB, YWHAQ, SFN, YWHAZ, YWHAH

## Human alphaherpesvirus 1 nuclear protein UL3 (gene: UL3)
Genes: YWHAG, YWHAE, YWHAB, YWHAQ, SFN, YWHAZ, YWHAH

## Human alphaherpesvirus 1 nuclear egress membrane protein (gene: UL34)
Genes: SRC, STAT1, ITGA4, CSNK2A1, GRB2, VCAM1

## Human alphaherpesvirus 1 tegument protein UL14 (gene: UL14)
Genes: YWHAG, YWHAE, YWHAB, YWHAQ, SFN, YWHAZ, YWHAH

## Human alphaherpesvirus 1 DNA packaging tegument protein UL25 (gene: UL25)
Genes: YWHAG, YWHAE, YWHAB, YWHAQ, SFN, YWHAZ, YWHAH

## Human alphaherpesvirus 1 tegument protein US11 (gene: US11)
Genes: YWHAG, YWHAE, YWHAB, YWHAQ, SFN, YWHAZ, YWHAH

## Human alphaherpesvirus 1 transactivating tegument protein VP16 (gene: UL48)
Genes: YWHAG, YWHAE, YWHAB, YWHAQ, SFN, YWHAZ, YWHAH

## Human alphaherpesvirus 1 tegument protein UL16 (gene: UL16)
Genes: YWHAG, YWHAE, YWHAB, YWHAQ, SFN, YWHAZ, YWHAH

## Human alphaherpesvirus 1 TAP transporter inhibitor ICP47 (gene: US12)
Genes: YWHAG, YWHAE, YWHAB, YWHAQ, SFN, YWHAZ, YWHAH

## Human alphaherpesvirus 1 tegument protein VP13/14 (gene: UL47)
Genes: YWHAG, YWHAE, YWHAB, YWHAQ, SFN, YWHAZ, YWHAH

## Human alphaherpesvirus 1 deoxyribonuclease (gene: UL12)
Genes: YWHAG, YWHAE, YWHAB, YWHAQ, SFN, YWHAZ, YWHAH

## Human alphaherpesvirus 1 multifunctional expression regulator (gene: UL54)
Genes: H3-4, H3C1, H3-5, HSPA8, CYC1, P08107

## Human alphaherpesvirus 1 helicase-primase primase subunit (gene: UL52)
Genes: YWHAG, YWHAE, YWHAB, YWHAQ, SFN, YWHAZ, YWHAH

## Human alphaherpesvirus 1 envelope glycoprotein M (gene: UL10)
Genes: YWHAG, YWHAE, YWHAB, YWHAQ, SFN, YWHAZ, YWHAH

## Human alphaherpesvirus 1 ribonucleotide reductase subunit 1 (gene: UL39)
Genes: YWHAG, UBC, RRM1, CDK2, ATM

## Human alphaherpesvirus 1 envelope glycoprotein H (gene: UL22)
Genes: YWHAG, YWHAE, YWHAB, YWHAQ, SFN, YWHAZ, YWHAH

## Human alphaherpesvirus 1 tegument protein VP11/12 (gene: UL46)
Genes: YWHAG, YWHAE, YWHAB, YWHAQ, SFN, YWHAZ, YWHAH

## Human alphaherpesvirus 1 ubiquitin E3 ligase ICP0 (gene: RL2)
Genes: YWHAG, YWHAE, USP7, YWHAB, YWHAQ, SFN, YWHAZ, YWHAH

## Human alphaherpesvirus 1 tegument protein UL37 (gene: UL37)
Genes: YWHAG, YWHAE, YWHAB, YWHAQ, SFN, YWHAZ, YWHAH

## Human alphaherpesvirus 1 helicase-primase subunit (gene: UL8)
Genes: YWHAG, YWHAE, YWHAB, YWHAQ, SFN, YWHAZ, YWHAH

## Human alphaherpesvirus 2 nuclear egress membrane protein (gene: UL34)
Genes: SRC, STAT1, STAT3, BRCA1, GRB2

## Human alphaherpesvirus 2 envelope glycoprotein H (gene: UL22)
Genes: YWHAG, YWHAE, YWHAB, YWHAQ, SFN, YWHAZ, YWHAH

## Human alphaherpesvirus 2 tegument protein UL16 (gene: UL16)
Genes: YWHAG, YWHAE, YWHAB, YWHAQ, SFN, YWHAZ, YWHAH

## Human alphaherpesvirus 2 myristylated tegument protein (gene: UL11)
Genes: YWHAG, YWHAE, YWHAB, YWHAQ, SFN, YWHAZ, YWHAH

